Set: mitochondrial
Species: Homo sapiens
Database: Harmonizome dataset GeneRIF Biological Term Annotations
Set type: biological term
Association: gene-biological term associations from literature-supported statements describing functions of genes
Measurement: association by literature curation

Genes (1121):
AADAT, AARS1, AARS2, ABCB1, ABCB10, ABCB6, ABCB7, ABCB8, ABCD1, ABCD3, ABHD10, ABL1, ACAD9, ACADS, ACADSB, ACAT1, ACE, ACO2, ACOT11, ACOT2, ACSF3, ACTN3, ADCY10, ADIPOQ, ADK,
ADORA2A, ADPRS, AFG3L1P, AFG3L2, AGER, AGK, AGT, AGXT, AIFM1, AK2, AKAP1, AKR1B1, AKR1B10, AKR1B15, AKT1, AKT2, ALAS1, ALDH1A1, ALDH1B1, ALDH2, ALDH5A1, ALKBH1, ALOX5, AMBRA1, AMFR,
ANO6, ANXA5, ANXA6, ANXA7, APAF1, APBB1, APC, APEX1, APLN, APOBEC3C, APOE, APOO, APP, APTX, AREG, ARG1, ARG2, ARMCX3, ARMS2, ATAD3A, ATAD3B, ATAD3C, ATF2, ATG12, ATG12P1,
ATG3, ATG4D, ATG5, ATM, ATP13A2, ATP1A1, ATP5F1A, ATP5F1B, ATP5F1E, ATP5IF1, ATP5MC1, ATP5MJ, ATP5MK, ATP5PB, ATP5PO, ATP7A, ATXN3, AUH, AURKAIP1, BABAM2, BAD, BAG1, BAG5, BAK1, BAX,
BBC3, BCAP31, BCAT1, BCAT2, BCKDHA, BCL2, BCL2A1, BCL2L1, BCL2L11, BCL2L14, BCO2, BCR, BCS1L, BDH2, BDNF, BECN1, BID, BIK, BIRC2, BIRC3, BIRC5, BLOC1S1, BNIP1, BNIP3, BNIP3L,
BOLA1, BRAF, BRAT1, BTG2, C19orf12, C1QBP, C3, CA5A, CA5B, CAAP1, CALB1, CALB2, CAMK2G, CAMKK1, CAMLG, CAPN1, CASP1, CASP12, CASP2, CASP3, CASP6, CASP7, CASP8, CASP9, CAT,
CBFA2T3, CBLB, CBR4, CCK, CCL2, CCNB1, CCND1, CCNE1, CCS, CD34, CD36, CD68, CD93, CDK1, CDK2, CDK5, CDK8, CDK9, CDKN1A, CDKN1C, CDKN2A, CEP89, CERS6, CFH, CFI,
CFLAR, CFTR, CHCHD10, CHCHD3, CHCHD4, CHCHD6, CHDH, CHEK2, CHPF, CHUK, CIAO3, CIDEC, CISD1, CKMT1A, CKMT1B, CKMT2, CKS2, CLCN3, CLDN1, CLIC4, CLPB, CLPP, CMPK2, CNGA3, CNP,
CNR2, COA1, COA3, COA6, COA8, COPS5, COQ10A, COQ4, COQ8A, COQ8B, COX10, COX15, COX19, COX4I1, COX6C, COX7B, CPT1A, CPT2, CREB1, CREBBP, CRTC1, CRTC2, CRTC3, CS, CSNK2A1,
CTNNB1, CTSB, CTSD, CUL9, CUTA, CYB5A, CYB5B, CYB5R3, CYBB, CYC1, CYCS, CYP11A1, CYP11B2, CYP1A1, CYP1B1, CYP2D6, CYP2E1, CYP3A4, CYP3A5, DAOA, DAP3, DAPK1, DARS2, DBI, DCLRE1C,
DCN, DDHD1, DECR1, DESI2, DGUOK, DHODH, DHTKD1, DHX32, DIABLO, DIAPH1, DICER1, DISC1, DKK3, DLK1, DLST, DMPK, DNA2, DNAH11, DNAJA3, DNAJC11, DNAJC15, DNAJC19, DNLZ, DNM1L, DNMT1,
DUSP1, DYNC1H1, DYNLT1, E2F1, E4F1, EARS2, ECHS1, ECI2, ECSIT, EFEMP1, EGFR, EGLN2, EGR2, EHHADH, EIF2A, EIF2AK2, EIF2AK4, EIF4EBP1, EIF4EBP2, EIF4G1, EIF4G2, ELAC2, ELANE, ELP3, ENDOG,
EPHB6, EPO, ERAL1, ERBB2, ERBB4, ERCC6, ERCC6L2, ERCC8, ESR1, ESR2, ESRRA, ETFB, ETFBKMT, ETHE1, ETS1, EXOG, EZH2, F2, F2R, FAHD1, FAM162A, FARS2, FARSB, FAS, FASLG,
FASTK, FASTKD2, FASTKD3, FBXL4, FBXO7, FCGR2B, FDPS, FDX1, FDX2, FECH, FEN1, FGF21, FH, FHIT, FIS1, FKBP5, FLCN, FLVCR1, FMR1, FOXC2, FOXM1, FOXO3, FPGS, FTH1, FTMT,
FTO, FXN, G0S2, GABARAPL1, GABPA, GADD45A, GAMT, GATA1, GATC, GCH1, GCLC, GDAP1, GFAP, GFER, GFM1, GFM2, GGT1, GHITM, GJA1, GJB2, GJB6, GLO1, GLRX, GLRX2, GLS,
GLS2, GLUD1, GLUD2, GNA12, GNLY, GOLPH3, GPD2, GPX1, GPX4, GRK2, GRSF1, GSK3B, GSN, GSTA4, GSTT1, GTPBP3, GZMA, GZMB, GZMH, GZMK, H2AX, H6PD, HADHA, HADHB, HAGH,
HARS2, HAX1, HBA2, HBB, HCCS, HDAC1, HDAC6, HDAC7, HEBP2, HEMK1, HIBADH, HIBCH, HIF1A, HIGD1A, HIP1, HK1, HK2, HK3, HMGA1, HMGA2, HMGB1, HMGCS1, HMGCS2, HMOX1, HNRNPM,
HRAS, HSD17B10, HSD3B2, HSP90AA1, HSP90B1, HSPA1A, HSPA1B, HSPA4, HSPA5, HSPA9, HSPB1, HSPB2, HSPB8, HSPD1, HSPE1, HTN3, HTRA1, HTRA2, HTRA3, HTT, IAPP, IBA57, IDE, IDH2, IDH3B,
IER3, IFI27, IFIH1, IFIT2, IFN1@, IFNA2, IFNB1, IFNG, IFT25, IFT57, IGF1, IGF1R, IGF2, IKBKB, IKBKE, IL10, IL4, IL5, IL7, IMMT, INF2, ING1, ING4, INS, INSIG2,
IRF1, IRF3, IRF8, IRGM, IRS1, ISCA1, ISCA2, ISCU, ITGA11, ITGA2, ITPR3, ITSN1, JAK2, JUNB, KANK1, KARS1, KAT2B, KCNA3, KCNA5, KCNK9, KCNN4, KDR, KIF5B, KISS1, KLF10,
KRAS, KRT18, KRT8, L2HGDH, LAMTOR5, LARS1, LARS2, LCK, LDHA, LDHB, LDHD, LEP, LETM1, LETMD1, LGALS1, LGALS3, LIAS, LIG3, LMNA, LONP1, LPL, LRPPRC, LRRK2, LYRM1, LYRM4,
LYRM7, MAD1L1, MAG, MALSU1, MAOA, MAOB, MAP1LC3A, MAP1LC3B, MAP2K1, MAP2K2, MAP2K3, MAP2K4, MAP3K1, MAP3K5, MAP4, MAPK1, MAPK11, MAPK12, MAPK14, MAPK3, MAPK8, MAPKAP1, MAPRE1, MAPT, MARCHF5,
MARK2, MARS2, MAVS, MB, MCCC1, MCCC2, MCL1, MCU, MCUB, MDH2, MDM2, ME2, MECP2, MECR, MEF2C, MEF2D, MEIS1, METTL17, MFF, MFN1, MFN2, MGARP, MGME1, MGST1, MICU1,
MICU2, MIEF1, MIEF2, MIR1-1, MIR122, MIR126, MIR133A1, MIR145, MIR146A, MIR17, MIR181A1, MIR181A2, MIR21, MIR210, MIR25, MIR27A, MIR27B, MIR34A, MIR96, MKKS, MLXIP, MMP1, MMP9, MMUT, MPC1,
MPC2, MPG, MPST, MPV17, MPV17L2, MRC1, MRPL12, MRPL14, MRPL3, MRPL36, MRPL41, MRPS12, MRPS16, MRPS27, MRRF, MRS2, MSRB2, MSRB3, MSTO1, MT-ATP6, MT-ATP8, MT-CO1, MT-CO2, MT-CO3, MT-CYB,
MT-ND1, MT-ND2, MT-ND3, MT-ND4, MT-ND5, MT-ND6, MT-TE, MT-TF, MT-TG, MT-TI, MT-TK, MT-TL1, MT-TL2, MT-TM, MT-TQ, MT-TR, MT-TS1, MT-TT, MT-TV, MT-TW, MT2A, MTARC1, MTARC2, MTCH1, MTCH2,
MTERF1, MTERF2, MTERF3, MTFMT, MTG1, MTG2, MTHFD1L, MTIF3, MTNR1A, MTO1, MTOR, MTPAP, MTRF1, MTRF1L, MTRFR, MTRNR2L1, MTRNR2L10, MTRNR2L2, MTRNR2L3, MTRNR2L4, MTRNR2L5, MTRNR2L6, MTRNR2L7, MTRNR2L8, MTRNR2L9,
MTRR, MTUS1, MTX1, MTX2, MUC1, MUL1, MUTYH, MYC, MYG1, MYO19, MYOC, MYOD1, NADK2, NAGS, NAMPT, NAT2, NCF1, NCOA7, NDE1, NDUFA1, NDUFA11, NDUFA13, NDUFA8, NDUFA9, NDUFAB1,
NDUFAF1, NDUFAF3, NDUFAF4, NDUFAF5, NDUFB10, NDUFB7, NDUFS1, NDUFS3, NDUFS4, NDUFS5, NDUFS7, NDUFV1, NDUFV2, NEIL2, NEWENTRY, NF1, NFATC1, NFE2L2, NFKB1, NFKBIA, NFU1, NGFR, NHERF1, NLRC4, NLRP3,
NLRP5, NLRX1, NME1, NME4, NMNAT3, NOA1, NOL3, NOP53, NOS1, NOS3, NOTCH1, NOTCH3, NOX1, NOX4, NPC1, NPPB, NPTX2, NR2F2, NR3C1, NR4A1, NR4A2, NR4A3, NRF1, NRG1, NRIP1,
NT5M, NTN1, NTRK1, NUDT1, OGDH, OGG1, OLA1, OMA1, OPA1, OPA3, OPTN, ORAI1, OXA1L, OXSM, P2RX7, PACRG, PAEP, PAK1, PAM16, PANK2, PARG, PARK7, PARL, PARP1, PDCD5,
PDE12, PDGFB, PDGFRA, PDIA2, PDIA3, PDK1, PDK2, PEA15, PEBP1, PGAM5, PGR, PHB1, PHB2, PHLDA2, PID1, PIK3CA, PIK3CG, PIM1, PIN1, PINK1, PITRM1, PIWIL1, PLA2G2A, PLAUR, PLD6,
PLG, PLIN1, PLIN5, PLSCR3, PMAIP1, PMPCA, PMPCB, PNKP, PNPLA2, PNPT1, POLDIP2, POLG, POLG2, POLRMT, PON2, PON3, POP1, PPA2, PPARA, PPARD, PPARG, PPARGC1A, PPARGC1B, PPID, PPM1K,
PPP1CA, PPP1CC, PPP1R1B, PPP2R2B, PPRC1, PQBP1, PRDX3, PRDX5, PREP, PRKAA1, PRKAB1, PRKACA, PRKAG3, PRKCD, PRKCE, PRKCQ, PRKCZ, PRKD1, PRKN, PRNP, PRODH, PRORP, PRPS1, PSMD10, PTCD3,
PTEN, PTGIS, PTGS2, PTK2, PTK2B, PTMA, PTPN1, PTPN11, PTPRC, PTRH2, PUS1, PUS10, PXN, PYCARD, RAB11A, RAB11FIP1, RAB32, RAC1, RAC2, RACK1, RAD51, RAF1, RALA, RALBP1, RANBP9,
RAP1B, RARRES2, RARS2, RB1, RCAN1, RDH13, RECQL4, REEP1, RELA, REN, REXO2, RFFL, RHOA, RHOT1, RHOT2, RICTOR, RIGI, RIPK1, RMDN3, RMND1, RMRP, RNASEH1, RNF34, RNH1, RNR2,
ROBO3, ROMO1, RPS6KB1, RPS6KC1, RRM2B, RUNX1, RUNX1T1, RUNX2, RXRA, S100A8, S100A9, S100B, SAMM50, SARM1, SARS1, SARS2, SCN1A, SCN5A, SCO1, SCO2, SDHA, SDHAF2, SDHB, SDHD, SELENOH,
SELENOO, SERAC1, SERPINA1, SERPINB5, SERPINE1, SGK1, SH3BP5, SH3GLB1, SHC1, SHH, SHMT1, SHMT2, SIGLEC8, SIRT1, SIRT3, SIRT4, SIRT5, SIVA1, SLC16A7, SLC19A1, SLC22A7, SLC23A2, SLC25A1, SLC25A11, SLC25A12,
SLC25A14, SLC25A15, SLC25A17, SLC25A19, SLC25A20, SLC25A23, SLC25A24, SLC25A25, SLC25A26, SLC25A27, SLC25A28, SLC25A29, SLC25A3, SLC25A31, SLC25A33, SLC25A4, SLC25A43, SLC25A47, SLC25A5, SLC25A5P8, SLC29A1, SLC2A1, SLC2A4, SLC38A4, SLC5A1,
SLC8A2, SLC8A3, SLIRP, SMAD5, SMDT1, SMPD1, SNCA, SNTA1, SOCS6, SOD1, SOD2, SOD3, SP1, SPART, SPATA18, SPG7, SPTLC1, SQOR, SQSTM1, SRC, SSBP1, STAR, STARD3, STAT3, STAT5A,
STAT5B, STIM1, STING1, STOML2, STYXL1, SUCLA2, SUCLG1, SUCLG2, SUPV3L1, SURF1, TACO1, TADA3, TAFAZZIN, TALDO1, TARDBP, TARS2, TBC1D15, TCHP, TDP1, TEFM, TERT, TESPA1, TF, TFAM, TFAP2A,
TFB1M, TFB2M, TFR2, TFRC, TGFB1, TGM2, THEM4, THEM5, THG1L, THPO, TIAM1, TIGAR, TIMM23, TIMM50, TIMM8A, TK2, TLE5, TLR4, TMEM11, TMEM126A, TMEM14A, TMEM192, TMEM70, TNF, TNFRSF10B,
TNFSF10, TOMM20, TOMM22, TOMM34, TOMM40, TOMM70, TOP1, TP53, TP53AIP1, TP73, TPP1, TPPP, TPT1, TRAF2, TRAK1, TRAK2, TRAP1, TRL-AAG2-1, TRMT10C, TRMU, TRPC3, TRPM8, TRPV4, TSPO, TST,
TTR, TUBA1B, TUFM, TWNK, TXN, TXN2, TXNRD1, TXNRD2, TYMP, UBIAD1, UCP1, UCP2, UCP3, ULK1, UNG, UQCC2, UQCR10, UQCRB, UQCRFS1, UQCRQ, URI1, USP30, USP8, UTRN, UVRAG,
VAPB, VAV1, VCP, VDAC1, VDAC2, VDAC3, VDR, VHL, VRK2, WASF1, WRAP53, WRN, WWOX, XBP1, XIAP, XPNPEP3, YARS2, YBX1, YME1L1, YY1, ZNF205
